GO term: negative regulation of translational initiation in response to stress
Species: Sus scrofa
Database: Gene Ontology annotations
Description: Any process that stops, prevents or reduces the rate of translation initiation as a result of a stimulus indicating the organism is under stress.
Identifier: GO:0032057
Synonyms: down regulation of translation initiation in response to stress; down-regulation of translation initiation in response to stress; downregulation of translation initiation in response to stress
Parent terms: is a negative regulation of translational initiation; part of response to stress
Aspect: biological process
Evidence codes: IBA biological aspect of ancestor; IEA electronic annotation; ISS sequence or structural similarity

Genes annotated directly (2):
- EIF2AK4 (eukaryotic translation initiation factor 2 alpha kinase 4): involved in, IBA
- EIF2S1 (eukaryotic translation initiation factor 2 subunit alpha): involved in, ISS; IEA
